# muc4

Organism: Homo sapiens
Source: Harmonizome dataset GeneRIF Biological Term Annotations
Set type: biological term
Association: gene-biological term associations from literature-supported statements describing functions of genes
Measurement: association by literature curation

mucin 4, cell surface associated. The major constituents of mucus, the viscous secretion that covers epithelial surfaces such as those in the trachea, colon, and cervix, are highly glycosylated proteins called mucins. These glycoproteins play important roles in the protection of the epithelial cells and have been implicated in epithelial renewal and differentiation. This gene encodes an integral membrane glycoprotein found on the cell surface, although secreted isoforms may exist. At least two dozen transcript variants of this gene have been found, although for many of them the full-length transcript has not been determined or they are found only in tumor tissues. This gene contains a region in the coding sequence which has a variable number (>100) of 48 nt tandem repeats. [provided by RefSeq, Jul 2008] (NCBI Entrez Gene Database, 4585)

Genes (30):
- CFTR (CF transmembrane conductance regulator)
- CHRNA7 (cholinergic receptor nicotinic alpha 7 subunit)
- EGFR (epidermal growth factor receptor)
- ERBB2 (erb-b2 receptor tyrosine kinase 2)
- ERBB3 (erb-b2 receptor tyrosine kinase 3)
- ETV4 (ETS variant transcription factor 4)
- FGFR1 (fibroblast growth factor receptor 1)
- HNF1A (HNF1 homeobox A)
- HNF4A (hepatocyte nuclear factor 4 alpha)
- IFNG (interferon gamma)
- IL6ST (interleukin 6 cytokine family signal transducer)
- MIR150 (microRNA 150)
- MIR200C (microRNA 200c)
- MIR219A1 (microRNA 219a-1)
- MUC1 (mucin 1, cell surface associated)
- MUC15 (mucin 15, cell surface associated)
- MUC16 (mucin 16, cell surface associated)
- MUC17 (mucin 17, cell surface associated)
- MUC2 (mucin 2, oligomeric mucus/gel-forming)
- MUC4 (mucin 4, cell surface associated)
- MUC5B (mucin 5B, oligomeric mucus/gel-forming)
- MUC6 (mucin 6, oligomeric mucus/gel-forming (gene/pseudogene))
- NRG1 (neuregulin 1)
- S100A4 (S100 calcium binding protein A4)
- SLC28A1 (solute carrier family 28 member 1)
- STAT1 (signal transducer and activator of transcription 1)
- STAT3 (signal transducer and activator of transcription 3)
- TFAP2A (transcription factor AP-2 alpha)
- TGFB1 (transforming growth factor beta 1)
- YY1 (YY1 transcription factor)
